Disease: dilated cardiomyopathy 1S
Species: Xenopus tropicalis
Database: Alliance of Genome Resources disease annotations
Description: A dilated cardiomyopathy that has material basis in mutation in the MYH7 gene on chromosome 14q12.
Identifier: DOID:0110454
Synonyms: CMD1S
Parent terms: is a autosomal dominant disease; is a left ventricular noncompaction; is a dilated cardiomyopathy
Evidence codes: IEA electronic annotation

Associated genes (16):
- myh4l (myosin heavy chain 4 like): implicated via orthology, IEA based on Mhc (Dme)
- LOC101730386 (myosin-4-like): implicated via orthology, IEA based on Mhc (Dme)
- LOC100493121 (myosin-4): implicated via orthology, IEA based on Mhc (Dme)
- LOC100495968 (myosin-4): implicated via orthology, IEA based on Mhc (Dme)
- LOC100495212 (myosin-4-like): implicated via orthology, IEA based on Mhc (Dme)
- myh2 (myosin, heavy chain 2, skeletal muscle, adult): implicated via orthology, IEA based on Mhc (Dme)
- LOC100485637 (myosin-7): implicated via orthology, IEA based on MYH7 (Hsa), Mhc (Dme)
- myh8 (myosin, heavy chain 8, skeletal muscle, perinatal): implicated via orthology, IEA based on Mhc (Dme)
- myh13 (myosin, heavy chain 13, skeletal muscle): implicated via orthology, IEA based on Mhc (Dme)
- LOC100495065 (myosin-3): implicated via orthology, IEA based on Mhc (Dme)
- myh7l (myosin, heavy chain 7, cardiac muscle, beta): implicated via orthology, IEA based on Mhc (Dme)
- myh4 (myosin, heavy chain 4, skeletal muscle): implicated via orthology, IEA based on Mhc (Dme)
- myh7b (myosin, heavy chain 7B, cardiac muscle, beta): implicated via orthology, IEA based on Mhc (Dme)
- LOC100495802 (myosin-4-like): implicated via orthology, IEA based on Mhc (Dme)
- myh3 (myosin, heavy chain 3, skeletal muscle, embryonic): implicated via orthology, IEA based on Mhc (Dme)
- myh15 (myosin heavy chain 15): implicated via orthology, IEA based on Mhc (Dme)
